microRNA set: ICAM2
Species: Homo sapiens
Database: miEAA, miRTarBase mature

microRNAs (1):
hsa-miR-125b-5p
